adult Malpighian tubule stellate cell of main segment
Drosophila melanogaster, Alliance of Genome Resources curated wild-type expression

Adult type II cell with a stellate morphology. These cells are found in the main segments of the Malpighian tubules (Denholm et al., 2013).

Identifier: FBbt:00047102
Synonyms: adult Malpighian tubule SC of main segment; adult Malpighian tubule stellate Type II cell of main segment
Parent terms: is a adult Malpighian tubule Type II cell; part of adult main segment of Malpighian tubule

Genes expressed here (5):
- ClC-a (Chloride channel-a): (adult stage, in situ reporter) PMID:31907321
- Drip (drip): (adult stage, immunohistochemistry) PMID:31907321
- Lkr (Leucokinin receptor): (adult stage, in situ reporter) PMID:38057665
- Prip (prip): (adult stage, immunohistochemistry) PMID:31907321
- tsh (teashirt): (adult stage, in situ reporter) PMID:31907321; (adult stage, in situ reporter) PMID:38057665
